# G1 to S cell cycle control

Organism: Homo sapiens
Source: miEAA, miRPathDB WikiPathways mature

microRNAs (169):
hsa-miR-200c-5p, hsa-miR-195-3p, hsa-miR-1278, hsa-miR-10b-5p, hsa-miR-34c-5p, hsa-miR-663a, hsa-miR-497-5p, hsa-miR-4666a-3p, hsa-miR-449b-5p, hsa-miR-203a-5p, hsa-miR-106a-5p, hsa-miR-300, hsa-miR-138-5p, hsa-miR-519e-3p, hsa-miR-449a, hsa-miR-125b-5p, hsa-miR-4799-3p, hsa-miR-4649-5p, hsa-miR-6874-5p, hsa-miR-451a, hsa-miR-34b-5p, hsa-miR-758-3p, hsa-miR-646, hsa-miR-3144-3p, hsa-miR-378a-3p,
hsa-miR-144-5p, hsa-miR-34a-3p, hsa-let-7a-3p, hsa-miR-556-3p, hsa-miR-515-3p, hsa-miR-205-5p, hsa-miR-501-3p, hsa-miR-28-5p, hsa-miR-200a-3p, hsa-miR-1-3p, hsa-miR-302a-3p, hsa-miR-491-3p, hsa-miR-3145-5p, hsa-miR-3616-3p, hsa-miR-5191, hsa-miR-1-5p, hsa-miR-3138, hsa-miR-7855-5p, hsa-miR-6882-5p, hsa-miR-125a-5p, hsa-miR-624-5p, hsa-miR-4524b-5p, hsa-miR-15a-5p, hsa-miR-147a, hsa-miR-34a-5p,
hsa-miR-4643, hsa-miR-5197-5p, hsa-miR-376c-3p, hsa-miR-208a-3p, hsa-miR-98-5p, hsa-miR-196a-5p, hsa-miR-4647, hsa-miR-6802-5p, hsa-miR-494-3p, hsa-miR-34b-3p, hsa-miR-103a-3p, hsa-miR-155-5p, hsa-miR-208b-3p, hsa-miR-605-5p, hsa-miR-3134, hsa-miR-222-5p, hsa-miR-1260b, hsa-let-7b-3p, hsa-miR-20b-5p, hsa-miR-6505-5p, hsa-let-7f-1-3p, hsa-miR-4446-3p, hsa-miR-195-5p, hsa-miR-5092, hsa-miR-223-3p,
hsa-miR-4256, hsa-miR-21-5p, hsa-miR-660-5p, hsa-miR-622, hsa-miR-6841-5p, hsa-miR-6502-3p, hsa-miR-890, hsa-miR-4662b, hsa-miR-638, hsa-miR-4482-5p, hsa-miR-519d-3p, hsa-miR-5003-5p, hsa-miR-424-5p, hsa-miR-193b-3p, hsa-miR-7157-5p, hsa-miR-423-5p, hsa-miR-4750-3p, hsa-miR-4747-3p, hsa-miR-6838-5p, hsa-miR-1185-1-3p, hsa-miR-892b, hsa-miR-203a-3p, hsa-miR-504-5p, hsa-miR-4289, hsa-miR-708-5p,
hsa-miR-206, hsa-miR-212-3p, hsa-miR-4790-5p, hsa-miR-5010-3p, hsa-miR-92a-3p, hsa-miR-503-5p, hsa-miR-93-5p, hsa-miR-889-5p, hsa-miR-95-3p, hsa-miR-1185-2-3p, hsa-miR-24-3p, hsa-miR-3130-5p, hsa-miR-26a-5p, hsa-miR-1179, hsa-miR-222-3p, hsa-miR-145-5p, hsa-miR-572, hsa-miR-29b-3p, hsa-miR-17-5p, hsa-miR-3617-5p, hsa-miR-15b-5p, hsa-miR-4746-3p, hsa-miR-185-5p, hsa-miR-548au-3p, hsa-miR-30c-5p,
hsa-miR-200b-3p, hsa-miR-29a-3p, hsa-miR-4720-5p, hsa-let-7f-2-3p, hsa-miR-221-3p, hsa-miR-145-3p, hsa-miR-4310, hsa-miR-541-5p, hsa-miR-330-3p, hsa-miR-98-3p, hsa-miR-6500-5p, hsa-miR-641, hsa-miR-5588-5p, hsa-miR-365a-3p, hsa-miR-4524a-5p, hsa-miR-106b-5p, hsa-miR-513b-3p, hsa-miR-6765-5p, hsa-miR-16-1-3p, hsa-miR-381-3p, hsa-miR-28-3p, hsa-miR-141-3p, hsa-miR-215-5p, hsa-miR-5091, hsa-miR-3117-5p,
hsa-miR-4633-3p, hsa-miR-22-3p, hsa-miR-5580-5p, hsa-miR-200c-3p, hsa-miR-590-5p, hsa-miR-875-5p, hsa-let-7b-5p, hsa-miR-199a-5p, hsa-miR-512-5p, hsa-miR-18a-5p, hsa-miR-6729-5p, hsa-miR-152-3p, hsa-miR-30a-5p, hsa-miR-20a-5p, hsa-miR-16-5p, hsa-miR-4426, hsa-miR-7849-3p, hsa-miR-372-3p, hsa-miR-3171
